regulation of Wnt signaling pathway (GO:0030111)
Caenorhabditis elegans, WormEnrichr library GO Biological Process AutoRIF

Set type: genes linked to the term through PubMed papers that mention both

Genes (110):
- eor-2 (EOR-2)
- mom-4 (Mitogen-activated protein kinase kinase kinase mom-4)
- let-23 (Receptor tyrosine-protein kinase let-23;receptor protein-tyrosine kinase)
- mab-5 (Homeobox protein mab-5)
- daf-16 (Forkhead box protein O)
- elt-6 (Transcription factor elt-6)
- cam-1 (Tyrosine-protein kinase receptor cam-1)
- dyf-11 (TRAF3-interacting protein 1)
- mes-1 (Protein mes-1)
- lit-1 (Serine/threonine kinase NLK)
- cog-1 (Homeobox domain-containing protein)
- let-19 (Mediator of RNA polymerase II transcription subunit 13)
- eor-1 (C2H2-type domain-containing protein;Zinc finger protein)
- pal-1 (Homeobox protein pal-1)
- pha-4 (Defective pharyngeal development protein 4)
- pax-2 (Paired box protein 2 homolog)
- nob-1 (Homeobox protein nob-1)
- plp-1 (Transcriptional activator plp-1)
- cbp-1 (Protein cbp-1)
- lin-26 (Transcription factor lin-26)
- lin-1 (ETS domain-containing protein)
- dsh-2 (DiSHevelled related)
- cul-3 (Cullin family profile domain-containing protein;Cullin neddylation domain-containing protein;Cullin-3)
- egl-38 (Paired box protein 5 homolog)
- vab-3 (Paired box protein 6 homolog)
- lin-11 (Protein lin-11)
- cye-1 (G1/S-specific cyclin-E)
- cwn-1 (Protein Wnt-1)
- siah-1 (E3 ubiquitin-protein ligase siah-1)
- egl-27 (Egg-laying defective protein 27;GATA-type domain-containing protein)
- ceh-20 (Homeobox protein ceh-20)
- bar-1 (Beta-catenin/armadillo-related protein 1)
- daf-2 (Insulin-like receptor subunit beta;Protein kinase domain-containing protein;receptor protein-tyrosine kinase)
- lin-25 (Protein lin-25)
- rnf-1 (RING-type domain-containing protein)
- rnt-1 (Runt-related transcription factor rnt-1)
- let-502 (Rho-associated protein kinase let-502)
- lin-44 (Abnormal cell lineage protein 44)
- end-1 (GATA-type domain-containing protein)
- mdl-1 (Mad-like protein 1)
- cfz-2 (Frizzled-2)
- pqm-1 (Zinc finger transcription factor pqm-1)
- ric-8 (Chaperone ric-8;Synembryn;Synembryn-A)
- let-70 (Ubiquitin-conjugating enzyme E2 2)
- apr-1 (Adenomatous polyposis coli protein;Adenomatous polyposis coli protein-related protein 1)
- ced-10 (Ras-related protein ced-10)
- lin-22 (Helix-loop-helix protein lin-22)
- cacn-1 (Splicing factor Cactin)
- lag-2 (Protein lag-2)
- F46C5.9 (WD_REPEATS_REGION domain-containing protein)
- lin-17 (Frizzled-4)
- egl-5 (Homeobox protein egl-5)
- daf-18 (Phosphatidylinositol 3,4,5-trisphosphate 3-phosphatase and dual-specificity protein phosphatase daf-18)
- frk-1 (Fer-related kinase 1)
- med-1 (GATA-type domain-containing protein)
- set-16 (PHD-type domain-containing protein)
- lin-18 (Inactive tyrosine-protein kinase RYK)
- lin-15B (Protein lin-15B)
- lin-39 (Homeobox protein lin-39)
- mdt-6 (Mediator of RNA polymerase II transcription subunit 6)
- lin-12 (lin-12/Notch intracellular domain)
- lin-29 (C2H2-type domain-containing protein;Zinc finger transcription factor lin-29)
- lin-45 (Raf homolog serine/threonine-protein kinase)
- vang-1 (Vang-like protein)
- ceh-13 (Homeobox protein ceh-13)
- let-60 (Ras protein let-60)
- sem-4 (Spalt-like protein sem-4)
- lip-1 (Dual specificity protein phosphatase lip-1)
- hmp-2 (Armadillo/beta-catenin-like repeat protein;Beta-catenin-like protein hmp-2)
- hsf-1 (Heat shock transcription factor hsf-1)
- rig-3 (Neuronal immunoglobulin domain-containing protein rig-3)
- pop-1 (Protein pop-1)
- skn-1 (BZIP domain-containing protein;Protein skinhead-1)
- chw-1 (CHp/Wrch Rho-like protein homolog)
- mom-2 (Protein mom-2)
- cdk-2 (Cyclin-dependent kinase 2;cyclin-dependent kinase)
- egl-20 (Protein Wnt)
- par-5 (14-3-3 domain-containing protein;14-3-3-like protein 1)
- cki-1 (Cyclin-dependent kinase inhibitor 1)
- nhr-67 (Nuclear hormone receptor family member nhr-67)
- fbxb-3 (F-box domain-containing protein)
- lig-4 (DNA ligase IV)
- mpk-1 (Mitogen-activated protein kinase mpk-1)
- sys-1 (Beta-catenin homolog sys-1)
- pry-1 (Axin-like protein pry-1)
- egl-15 (Myoblast growth factor receptor egl-15;receptor protein-tyrosine kinase)
- mig-14 (Protein wntless homolog)
- plr-1 (putative E3 ubiquitin-protein ligase plr-1)
- egl-18 (Putative transcription factor egl-18)
- ttx-3 (LIM/homeobox protein ttx-3)
- rbx-1 (RING-box protein 1)
- sur-2 (Mediator of RNA polymerase II transcription subunit 23)
- spr-4 (Suppressor of presenilin protein 4)
- ark-1 (Ack-related non-receptor tyrosine kinase)
- cwn-2 (Protein Wnt-2)
- mom-5 (Protein mom-5)
- elt-3 (Transcription factor elt-3)
- tlp-1 (Zinc finger protein tlp-1)
- gon-14 (HAT C-terminal dimerization domain-containing protein)
- lin-23 (F-box domain-containing protein;F-box/WD repeat-containing protein lin-23)
- wrm-1 (Armadillo repeat-containing protein wrm-1)
- max-2 (Serine/threonine-protein kinase max-2;non-specific serine/threonine protein kinase)
- unc-6 (Netrin unc-6)
- kin-19 (Casein kinase I isoform alpha)
- sop-3 (Mediator complex subunit 1;Mediator of RNA polymerase II transcription subunit 1.1)
- dpy-22 (Mediator of RNA polymerase II transcription subunit 12)
- mig-5 (Segment polarity protein dishevelled homolog mig-5)
- gsk-3 (Glycogen synthase kinase-3)
- lin-31 (Protein lin-31)
- acr-16 (Acetylcholine receptor subunit alpha-type acr-16)
